# SILDENAFIL

Organism: Homo sapiens
Source: Probes & Drugs

Targets (42):
- PDE4B (phosphodiesterase 4B): biochemical pActivity 5.06
- AMPC: biochemical pActivity 4.3
- PDE4A (phosphodiesterase 4A): biochemical pActivity 5.06
- REP: biochemical pActivity 5.08
- CACNA1C (calcium voltage-gated channel subunit alpha1 C): cellular pActivity 4.0
- PDE7A (phosphodiesterase 7A): biochemical pActivity 5.0
- IDO2 (indoleamine 2,3-dioxygenase 2): cellular pActivity 5.35
- PDE5A (phosphodiesterase 5A): cellular pActivity 7.6
- PDE4C (phosphodiesterase 4C): biochemical pActivity 5.06
- ADORA2A (adenosine A2a receptor): biochemical pActivity 6.36; cellular pActivity 6.7
- ADORA1 (adenosine A1 receptor): biochemical pActivity 5.16; cellular pActivity 5.94
- PDE1C (phosphodiesterase 1C): biochemical pActivity 6.4; cellular pActivity 6.09
- HTR1A (5-hydroxytryptamine receptor 1A): cellular pActivity 4.3
- ABCC5 (ATP binding cassette subfamily C member 5): inhibitor; biochemical pActivity 5.92; cellular pActivity 5.01
- ABCB11 (ATP binding cassette subfamily B member 11): biochemical pActivity 4.78
- PDE1A (phosphodiesterase 1A): biochemical pActivity 6.4; cellular pActivity 6.09
- CD274 (CD274 molecule): degrader
- ADRA1A (adrenoceptor alpha 1A): biochemical pActivity 5.39
- PDE6D (phosphodiesterase 6D): biochemical pActivity 7.6
- SLCO1B3 (solute carrier organic anion transporter family member 1B3): inhibitor; biochemical pActivity 6.1
- PDE11A (phosphodiesterase 11A): biochemical pActivity 5.45; cellular pActivity 5.31
- PDE2A (phosphodiesterase 2A): biochemical pActivity 4.2
- PDE7B (phosphodiesterase 7B): biochemical pActivity 4.11
- PDE6G (phosphodiesterase 6G): biochemical pActivity 7.6
- PDE6H (phosphodiesterase 6H): biochemical pActivity 7.6
- PDE8A (phosphodiesterase 8A): biochemical pActivity 4.0
- PDE3A (phosphodiesterase 3A): biochemical pActivity 5.0
- PDE6B (phosphodiesterase 6B): biochemical pActivity 7.6
- PDE6C (phosphodiesterase 6C): inhibitor; biochemical pActivity 7.41; cellular pActivity 7.44
- SLCO2B1 (solute carrier organic anion transporter family member 2B1): inhibitor
- ODC1 (ornithine decarboxylase 1): degrader
- PDE9A (phosphodiesterase 9A): biochemical pActivity 5.44
- ADRA1B (adrenoceptor alpha 1B): biochemical pActivity 5.96
- PDE10A (phosphodiesterase 10A): biochemical pActivity 5.27
- KCNH2 (potassium voltage-gated channel subfamily H member 2): biochemical pActivity 5.48; cellular pActivity 4.74
- SERPING1 (serpin family G member 1): modulator
- PDE4D (phosphodiesterase 4D): biochemical pActivity 5.06
- PDE3B (phosphodiesterase 3B): biochemical pActivity 4.82
- CYP3A4 (cytochrome P450 family 3 subfamily A member 4): biochemical pActivity 5.3
- PDE1B (phosphodiesterase 1B): biochemical pActivity 6.4; cellular pActivity 6.09
- ABCC4 (ATP binding cassette subfamily C member 4 (PEL blood group)): cellular pActivity 4.64
- PDE6A (phosphodiesterase 6A): biochemical pActivity 6.67
